Organism: Homo sapiens
Source: Harmonizome
curated annotations of genes with molecular functions

glycine N-benzoyltransferase activity: GLYAT
  Catalysis of the reaction: benzoyl-CoA + glycine = N-benzoylglycine + CoA + H(+). (Gene Ontology, GO_0047962)
prenylcysteine oxidase activity: PCYOX1, PCYOX1L
  Catalysis of the reaction: S-prenyl-L-cysteine + O2 + H2O = a prenal + L-cysteine + H2O2. (Gene Ontology, GO_0001735)
gonadotropin-releasing hormone receptor activity: GNRHR, GNRHR2, GPR173
  Combining with gonadotropin-releasing hormone to initiate a change in cell activity. Gonadotropin-releasing hormone (GnRH) is a peptide hormone responsible for the release of follicle-stimulating hormone (FSH) and luteinizing hormone (LH) from the anterior pituitary. GnRH is synthesized and released by the hypothalamus. (Gene Ontology, GO_0004968)
inositol tetrakisphosphate 5-kinase activity: IPMK
ceramide cholinephosphotransferase activity: SAMD8, SGMS1, SGMS2
  Catalysis of the reaction: CDP-choline + ceramide = CMP + H(+) + sphingomyelin. (Gene Ontology, GO_0047493)
metal chelating activity: APOE
  The formation of bonds from two or more atoms within the same ligand to a metal atom in complexes in which the metal is part of a ring. (Gene Ontology, GO_0046911)
uridine kinase activity: CMPK1, UCK1, UCK2, UCKL1
  Catalysis of the reaction: ATP + uridine = ADP + UMP. (Gene Ontology, GO_0004849)
purine-specific nucleoside:sodium symporter activity: SLC28A3
  Catalysis of the transfer of a solute or solutes from one side of a membrane to the other according to the reaction: purine(out) + Na+(out) = nucleoside(in) + Na+(in). (Gene Ontology, GO_0015390)
inositol tetrakisphosphate 6-kinase activity: IPMK, ITPK1
ribonuclease A activity: ANG, RNASE8
  Catalysis of the endonucleolytic cleavage of RNA to 3'-phosphomononucleotides and 3'-phosphooligonucleotides ending in C-P or U-P with 2',3'-cyclic phosphate intermediates. (Gene Ontology, GO_0004522)
immunoglobulin receptor activity: CD200R1, FCER1G, FCGR1BP, PIGR
  Combining with the Fc region of an immunoglobulin protein and transmitting the signal from one side of the membrane to the other to initiate a change in cell activity. (Gene Ontology, GO_0019763)
2'-5'-oligoadenylate synthetase activity: OAS1, OAS2, OAS3, OASL
  Catalysis of the reaction: ATP = pppA(2'p5'A)n oligomers. This reaction requires the binding of double-stranded RNA. (Gene Ontology, GO_0001730)
choline-phosphate cytidylyltransferase activity: PCYT1A, PCYT1B
  Catalysis of the reaction: CTP + choline phosphate = diphosphate + CDP-choline. (Gene Ontology, GO_0004105)
acylglycerol kinase activity: AGK
  Catalysis of the reaction: ATP + acylglycerol = ADP + acyl-sn-glycerol 3-phosphate. (Gene Ontology, GO_0047620)
IgE receptor activity: FCER1A, FCER1G, FCER2
  Combining with an immunoglobulin of the IgE isotype via the Fc region, and transmitting the signal from one side of the membrane to the other to initiate a change in cell activity. (Gene Ontology, GO_0019767)
keratin filament binding: EPPK1, KRT14, KRT74, SACK1H, SIRT1, VIM
  Interacting selectively and non-covalently with a keratin filament, an intermediate filament composed of acidic and basic keratins (types I and II), typically expressed in epithelial cells. (Gene Ontology, GO_1990254)
vitamin-K-epoxide reductase (warfarin-insensitive) activity: VKORC1
cyclic-GMP-AMP hydrolase activity: ENPP1
glycine N-acyltransferase activity: GLYAT, GLYATL2, GLYATL3
  Catalysis of the reaction: acyl-CoA + glycine = CoA + N-acylglycine. (Gene Ontology, GO_0047961)
N-acylneuraminate cytidylyltransferase activity: CMAS, NANS
  Catalysis of the reaction: CTP + N-acylneuraminate = diphosphate + CMP-N-acylneuraminate. (Gene Ontology, GO_0008781)
rhodopsin kinase activity: GRK1, GRK4, GRK7
  Catalysis of the reaction: ATP + rhodopsin = ADP + phosphorhodopsin. (Gene Ontology, GO_0050254)
complement component C4b receptor activity: CR1
  Combining with the C4b product of the classical complement cascade and transmitting the signal from one side of the membrane to the other to initiate a change in cell activity. (Gene Ontology, GO_0001861)
D-erythro-sphingosine kinase activity: SPHK1, SPHK2
  Catalysis of the reaction: sphingosine + ATP = sphingosine 1-phosphate + ADP. (Gene Ontology, GO_0017050)
Hsp27 protein binding: GMEB1
2-polyprenyl-6-methoxy-1,4-benzoquinone methyltransferase activity: COQ5
  Catalysis of the reaction: 2-polyprenyl-6-methoxy-1,4-benzoquinone + S-adenosyl-L-methionine = 2-polyprenyl-3-methyl-6-methoxy-1,4-benzoquinone + S-adenosyl-L-homocysteine. (Gene Ontology, GO_0008425)
aconitate decarboxylase activity: ACOD1
  Catalysis of the reaction: cis-aconitate + H(+) = CO(2) + itaconate. (Gene Ontology, GO_0047613)
myosin II heavy chain binding: LIMCH1, MYL3, MYL4
  Interacting selectively and non-covalently with a heavy chain of a myosin II complex. (Gene Ontology, GO_0032038)
guanylyltransferase activity: FPGT, GDPGP1, GMPPB, RNGTT, TENT4A, TENT4B
  Catalysis of the transfer of a guanylyl group to an acceptor. (Gene Ontology, GO_0070568)
estradiol binding: HSD17B1
ornithine carbamoyltransferase activity: OTC
  Catalysis of the reaction: carbamoyl phosphate + L-ornithine = phosphate + L-citrulline. (Gene Ontology, GO_0004585)

Collection: GO Molecular Function Annotations 2023
